Organism: Homo sapiens
Source: ChEA3 tissue library, other lower GI
Content: genes co-expressed with the factor in samples of this tissue

Co-expressed genes (300):
OLFM1, B4GALNT4, CACNA1G, SMO, PTK7, ECM1, PMEPA1, NES, CRMP1, PTCH1, MMP11, VSTM4, TMEM119, EFNB3, TRO, CRABP2, RCOR2, DPP6, HEYL, SLC24A3, SDK2, PIP4K2B, SDK1, LRRC4B, TEAD2,
BOK, DNM1, DTX3, PLOD1, COL7A1, MARVELD1, ADAMTS7, DPYSL4, NPR2, HOXA11, COL1A1, PCDHGC3, OLFML2B, MAGED2, NFATC4, ZNF362, PHF13, NLGN3, MFAP2, MAGED4B, VPS39, IP6K2, SHISA6, ARHGEF40, FAM53B,
CUL7, FNDC5, OLFM2, MCM3, EFEMP2, TBX2, GNL1, OAF, PTH1R, TMEM198B, PKD1L2, ISLR, HOXA10, NXN, MARCKSL1, TMEM132C, DBN1, PYROXD2, SMPD4, AHDC1, CYGB, EMILIN3, OBSL1, DCHS1, RTL5,
NDN, CDH24, C19orf48P, NXPH3, PIANP, KIF26A, HIC1, LRP3, NRG2, EFS, DENND2A, SMARCB1, KIFC1, SAE1, EBF4, FGD1, FSCN1, CLEC11A, KCTD17, SULF2, NT5DC2, PCBP4, NISCH, PTMS, PNMA8B,
RASL12, CPZ, TCF3, CDK4, PHF19, C1QTNF2, KCTD15, ELK1, KLHL22, PLCG1, MXD4, IQSEC1, LMNB2, RTN4R, SALL2, ARHGAP33, PCGF2, SCUBE2, PCED1A, MCM7, ADAMTS10, ADGRA2, PDZD4, STMN3, TMSB15A,
EPHB6, SYNGAP1, P3H3, CTSF, CPXM1, BMP1, EVA1B, SIX5, MAGED1, TIMELESS, ZNF618, ADGRL1, SERPINH1, IFFO1, RUSC2, OLFML3, TCF19, TSPAN9, NPTXR, MDGA1, ZBTB46, NUMBL, UCN2, SPATA31C2, ATXN7L2,
MEX3A, SHC2, MED12, TNPO2, CHST14, WFDC1, SLC1A4, RBP7, USP22, TGIF2, ZNF580, COL23A1, ZNF512B, NCAPD2, ELFN1, THY1, XXYLT1, MAGEH1, ATP1B2, CDKN2C, RAB34, UAP1L1, SYNGR1, USP11, HTR1E,
RARG, PRRC2A, ARHGEF17, BOD1, KLK4, NACAD, NONO, EIF3F, ASIC2, PAMR1, DLG4, GPC1, MEIS3, PTPRS, LTBP4, AC073465.1, CASKIN1, DVL2, JPH4, PSRC1, PHYHIP, SCARA3, LDB2, FBXO17, APEX1,
ZFYVE21, GTF3C1, CCAR2, DUSP15, ADCY5, TUBB, RXRB, GPSM1, CIZ1, CALB2, GAMT, KCNIP1, FOXL2, CDCA4, SLC12A4, FKBP10, SMARCD3, KIF7, COL26A1, HMGN2, TYRO3, SARDH, CMTM3, CA11, MACROH2A2,
MDK, SSRP1, BBS1, BLMH, NLGN2, HSD17B14, POLDIP3, SOX12, UBA1, MAST2, TRIM28, KLK1, GGT7, LAMP5, DDX11, DOK7, FMOD, HSPA12B, NREP, FANCG, HMGB2, NRXN2, NOTCH3, LMO4, DAGLA,
NCOR2, RGL2, BAP1, SLC26A10P, CLIP3, TSHZ3, C2CD4C, STK36, ADAM33, CACNB3, KIF20A, MCM2, GSTM2, LAMB2, CCNB2, NRM, COL27A1, VANGL2, PHC1, SNAI1, C3orf18, KRT17, SMARCD1, KCND1, P4HA2,
KAT2A, SCARF2, PHLDB1, LRRTM1, FBXO41, STIM1, LOXL3, SPTBN2, LTBP3, PTPRA, SLC22A17, HHIPL1, ADAM11, ZWINT, LLGL1, FOXO4, FJX1, FOXRED2, GNB3, TCEAL5, ZNF516, POLR2A, WDR6, BCORL1, TROAP

Transcription factor: GLI1 (GLI family zinc finger 1)
